Charcot-Marie-Tooth disease dominant intermediate G
Xenopus laevis, Alliance of Genome Resources disease annotations

A Charcot-Marie-Tooth disease intermediate type that has material basis in heterozygous mutation in the NEFL gene on chromosome 8p21.

Identifier: DOID:0080294
Parent terms: is a Charcot-Marie-Tooth disease intermediate type; is a autosomal dominant disease
Evidence codes: IEA electronic annotation

Associated genes (2):
- nefl.L (neurofilament light chain L homeolog): implicated via orthology, IEA based on NEFL (Hsa)
- nefl.S (neurofilament light chain S homeolog): implicated via orthology, IEA based on NEFL (Hsa)
